SETDB2 (SET domain bifurcated histone lysine methyltransferase 2)
Homo sapiens, ChEA3, ARCHS4 co-expression library

Content: the 300 genes whose expression follows the factor's most closely across public RNA-seq samples

Co-expressed genes (300):
TASOR2, MS4A2, MAPK1, MTBP, KPNA4, NNT, ATP6V0A2, GLUD1P2, METTL6, GIT2, CA5A, ARHGAP15, PKD1L2, TRIM73, GLOD5, MPV17L, CDC42BPB, AP4S1, HDGF, CTNNA1, NACC1, NFE2L1, C5AR2, CATSPERG, NUGGC,
DAB2IP, ZNF713, TSLIG3C, EIF4G1, FBXL20, ZBTB8B, MOGAT3, GANAB, FAM221A, SPN, SGK3, KLHL6, CNOT12, IL12RB1, PTPRF, LRRC59, RNF125, DAG1, ZC3H12D, ZNF101, NIBAN3, BCAS4, MORN3, SLC25A45, RCSD1,
PABPC1P12, B2M, ITGA4, LMNB2, NPFFR1, TCEANC2, CFAP74, RAD23B, TCF23, TRAF7, LAIR1, LHFPL5, AHCY, ZNF665, BCAR1, HCAR1, SEPTIN14, SLFN12L, TSPAN10, PKM, ZNF891, RHOC, RRN3P1, JPT2, U2AF2,
DOCK8, PRPF19, P2RX5-TAX1BP3, ZNF556, ATN1, SNX29P2, CARD8, DVL1, ZNF382, MDM4, OLA1P3, NT5DC2, RABGAP1L, KLHDC1, GTF2IRD2, KIF6, SSRP1, GIPC1, B4GALT2, ADGRD2, ODF2L, OR7D2, ARHGDIB, IZUMO2, HDLBP,
ABL1, TMEM105, MYO1C, BSG, HELB, L3MBTL2, CDK16, SIGLEC10, CLN3, USP5, KIR3DX1, ZNF674, CNR2, SLC39A7, PGAM1, PPP1R14B, XRN1, RAB1B, SERPINH1, YKT6, TLCD2, AP1S1, PCBD2, GABPB2, TMEM266,
NECTIN2, ACTN4, MAK16, ZNF793, GMFG, ZNF383, APP, N4BP2L2, HINFP, HNRNPAB, RASGRP3, VARS1, CARM1, PTMS, CATIP, CD84, TEAD2, PDCD6IPP2, SLC24A4, RILPL2, NELFB, ATP1A4, ANKRD44, TRIM28, ACOT11,
PTPA, FSCN1, AGO3, IKZF1, LRRC57, PRR19, ZNF716, SLC39A1, CCT3, BAG6, KIF1C, CCDC122, PYCR1, PCDHB1, FCAR, ACLY, TAS2R19, NDST1, AP2M1, ZDHHC24, ARF3, CEP170B, ABHD18, ERG, INPP5D,
MGAT4B, EMB, TARBP1, ZNF774, RHOH, KDELR2, ERF, MTFMT, ANKRD52, FAM168B, UBA1, TMEM213, GALR1, STIP1, SCAF1, HYKK, ANKRD36B, RHBG, GNB1, ZBTB25, SH2D3A, ABCA9, PRSS40A, CDC42EP1, PLA2G4C,
SPATA6L, PDAP1, USHBP1, CENPB, PRRC2A, CA5B, PABIR3, ZNF512B, PSPN, POLN, HTN1, PSMD2, DUSP28, NLRP12, YWHAE, STK4, F2RL3, PSMD3, GTF3C1, AMOTL2, CABP4, SLC71A3P, PCDHGA8, SCRIB, CD180,
ZNF850, IGHD1-1, IGHD1-14, IGHD1-20, IGHD1-26, IGHD1-7, IGHD1OR15-1A, IGHD1OR15-1B, IGHD2-21, IGHD4-11, IGHD4-17, IGHD4-23, IGHD4-4, IGHD4OR15-4A, IGHD4OR15-4B, IGHD5-12, IGHD5-18, IGHD5-24, IGHD5-5, IGHD5OR15-5A, IGHD5OR15-5B, IGHD6-13, IGHD6-19, IGHD6-25, IGHD6-6,
IGHD7-27, IGHVIII-22-2, TRBD1, TRDD1, TRDD2, TRDD3, NMTRS-TGA3-1, NLRC3, TRIM60P10Y, ELOCP4, DOCK2, ZBTB8A, AP2B1, SEC61A1, ASB18, NCKAP1L, IGHD3OR15-3A, IGHD3OR15-3B, TSPY21P, ELOCP13, TERB1, COX18, EPHA2, TM2D3, SLC26A8,
SP100, KRTAP5-14P, NME2, ZNF506, MTO1, DAPK2, FAM228B, TMEM184B, YWHAEP2, KPNB1, TRAF4, CREBRF, MTND3P3, TMEM192, KCNJ5, ASPA, ZNF667, ASZ1, NIBAN2, GUSBP2, FER1L5, HYPK, TAOK2, ZNF431, PTPRC
